microRNA set: Cox17
Species: Mus musculus
Database: miEAA, NPInter mature

microRNAs (8):
mmu-miR-192-5p, mmu-miR-215-5p, mmu-miR-24-3p, mmu-miR-29b-3p, mmu-miR-29c-3p, mmu-miR-378a-3p, mmu-miR-5124b, mmu-miR-876-5p
